# mast cell secretory granule organization (GO:0033364)

Organism: Homo sapiens
Source: miEAA, GO Annotations indirect mature

microRNAs (17):
- hsa-miR-181a-5p
- hsa-miR-181b-5p
- hsa-miR-181c-5p
- hsa-miR-181d-5p
- hsa-miR-193a-3p
- hsa-miR-26a-5p
- hsa-miR-26b-5p
- hsa-miR-3116
- hsa-miR-335-5p
- hsa-miR-4317
- hsa-miR-4761-5p
- hsa-miR-6514-3p
- hsa-miR-661
- hsa-miR-6894-3p
- hsa-miR-7978
- hsa-miR-92b-3p
- hsa-miR-93-5p
